# ADP transmembrane transporter activity

Organism: Dictyostelium discoideum
Source: Gene Ontology annotations
Aspect: molecular function
Evidence codes: IBA biological aspect of ancestor

Enables the transfer of ADP, adenosine diphosphate, from one side of a membrane to the other.

Genes annotated directly (1):
- mcfQ (mitochondrial substrate carrier family protein): enables, IBA

Further genes annotated to more specific terms (1):
- ancA (ADP/ATP translocase)

Identifier: GO:0015217
Parent terms: is a adenine nucleotide transmembrane transporter activity; is a purine ribonucleotide transmembrane transporter activity
Child terms with annotated genes: ATP:ADP antiporter activity (1)
